Gene set: artery morphogenesis
Species: Homo sapiens
Database: Harmonizome dataset GO Biological Process Annotations 2015
Description: The process in which the anatomical structures of arterial blood vessels are generated and organized. Arteries are blood vessels that transport blood from the heart to the body and its organs. (Gene Ontology, GO_0048844)
Link: http://amigo.geneontology.org/amigo/term/GO:0048844
Set type: biological process

Genes (45):
- ANGPTL3 (angiopoietin like 3)
- APOB (apolipoprotein B)
- APOE (apolipoprotein E)
- CHD7 (chromodomain helicase DNA binding protein 7)
- DLL4 (delta like canonical Notch ligand 4)
- ENG (endoglin)
- EYA1 (EYA transcriptional coactivator and phosphatase 1)
- FGF8 (fibroblast growth factor 8)
- FOXC1 (forkhead box C1)
- FOXC2 (forkhead box C2)
- FOXF1 (forkhead box F1)
- FOXH1 (forkhead box H1)
- GJA5 (gap junction protein alpha 5)
- HAND2 (heart and neural crest derivatives expressed 2)
- HES1 (hes family bHLH transcription factor 1)
- HEY1 (hes related family bHLH transcription factor with YRPW motif 1)
- HEY2 (hes related family bHLH transcription factor with YRPW motif 2)
- HOXA1 (homeobox A1)
- HOXA13 (homeobox A13)
- HPGD (15-hydroxyprostaglandin dehydrogenase)
- JAG1 (jagged canonical Notch ligand 1)
- KAT6A (lysine acetyltransferase 6A)
- LRP1 (LDL receptor related protein 1)
- MYOCD (myocardin)
- NF1 (neurofibromin 1)
- NOTCH1 (notch receptor 1)
- NPRL3 (NPR3 like, GATOR1 complex subunit)
- NRP1 (neuropilin 1)
- PDGFRB (platelet derived growth factor receptor beta)
- PKD2 (polycystin 2, transient receptor potential cation channel)
- PRRX1 (paired related homeobox 1)
- PRRX2 (paired related homeobox 2)
- RBPJ (recombination signal binding protein for immunoglobulin kappa J region)
- SEC24B (SEC24 homolog B, COPII component)
- SIX1 (SIX homeobox 1)
- SMAD7 (SMAD family member 7)
- SRF (serum response factor)
- STRA6 (signaling receptor and transporter of retinol STRA6)
- TBX1 (T-box transcription factor 1)
- TBX2 (T-box transcription factor 2)
- TFAP2B (transcription factor AP-2 beta)
- TGFBR1 (transforming growth factor beta receptor 1)
- VEGFA (vascular endothelial growth factor A)
- WNT11 (Wnt family member 11)
- ZMIZ1 (zinc finger MIZ-type containing 1)
